SG_ydfW iModulon
Escherichia coli K-12 MG1655, iModulonDB, dataset precise815

Category: Unknown
Method: independent component analysis of an RNA expression compendium
Expression variance explained: 0.02%

Member genes:
- ydfW (b1567): Qin prophage; uncharacterized protein YdfW [Replication, recombination and repair]
